Organism: Homo sapiens
Source: miEAA, miRTarBase mature

microRNAs (1):
- hsa-miR-17-3p

microRNA set: P2RX6
